Organism: Gallus gallus
Source: Gene Ontology annotations
Aspect: biological process
Evidence codes: IBA biological aspect of ancestor; IEA electronic annotation; ISS sequence or structural similarity

Genes annotated directly (1):
- PSEN1 (presenilin 1): involved in, IEA; IBA; ISS

Genes annotated directly: involved in, IBA (27):
PCSK7, TLL2, CPE, ATG4B, MMEL1, KEL, ATG4C, PHEX, ECEL1, TMPRSS12, CPD, TMPRSS6, CPM, LOC121108149, ECE2, TMPRSS15, CPZ, TMPRSS13, CFI, ATG4A, TMPRSS11F, ST14, TMPRSS3, TLL1, CASP1,
TMPRSS11D, CPN1

Genes annotated directly: involved in, IEA (21):
A0A8V0ZRY6 ADAM17 ADAM19 AFG3L2 CASP2 CASP8 ECE1 F3 FURIN MBTPS1 MMP16 OGT PCSK1 PCSK5 PCSK6 PMPCA PMPCB PSENEN SDE2 SEC11A SEC11C

Genes annotated directly: involved in, IBA; IEA (5):
BACE1, BACE2, F7, LONP2, PARL

Genes annotated directly: involved in, IEA; IBA (5):
APH1B, LOC121107589, NCSTN, PSEN2, TYSND1

Shown not to apply (1):
- AEBP1 (AE binding protein 1): involved in, IBA

Further genes annotated to more specific terms (47):
- SHH (sonic hedgehog)
- CTSL2 (cathepsin L2)
- LGMN (legumain)
- SCG5 (secretogranin V)
- MEP1A (meprin A subunit alpha)
- A0A8V0Z537
- KLKB1 (kallikrein B1)
- LOC101751669 (hemojuvelin-like)
- C1R (complement C1r)
- SLC30A8 (solute carrier family 30 member 8)
- MYRF (myelin regulatory factor)
- ATP6AP2 (ATPase H+ transporting accessory protein 2)
- CTSH (cathepsin H)
- PCSK9 (proprotein convertase subtilisin/kexin type 9)
- FGG (fibrinogen gamma chain)
- ANPEP (alanyl aminopeptidase, membrane)
- YIPF5 (Yip1 domain family member 5)
- ZMPSTE24 (zinc metallopeptidase STE24)
- TMPRSS9 (transmembrane serine protease 9)
- PREP (prolyl endopeptidase)
- ADAM10 (ADAM metallopeptidase domain 10)
- ENPEP (glutamyl aminopeptidase)
- STOML2 (stomatin like 2)
- IHH (indian hedgehog)
- ACE (angiotensin I converting enzyme)
- MYRFL (myelin regulatory factor like)
- CASP6 (caspase 6)
- PLAT (plasminogen activator, tissue type)
- SPRTN (SprT-like N-terminal domain)
- LRRC27 (leucine rich repeat containing 27)
- CORIN (corin, serine peptidase)
- PCSK2 (proprotein convertase subtilisin/kexin type 2)
- DHH (desert hedgehog)
- A0A8V0YWF9
- OMA1 (OMA1 zinc metallopeptidase)
- SPG7 (SPG7, paraplegin matrix AAA peptidase subunit)
- TM2D3 (TM2 domain containing 3)
- REN (renin)
- MASP1 (mannan binding lectin serine peptidase 1)
- FGB (fibrinogen beta chain)
- PLAU (plasminogen activator, urokinase)
- F12 (coagulation factor XII)
- PRCP (prolylcarboxypeptidase)
- PISD (phosphatidylserine decarboxylase)
- F9 (coagulation factor IX)
- YME1L1 (YME1 like 1 ATPase)
- P4HB (prolyl 4-hydroxylase subunit beta)

GO term: protein processing
Any protein maturation process achieved by the cleavage of a peptide bond or bonds within a protein. Protein maturation is the process leading to the attainment of the full functional capacity of a protein.
Identifier: GO:0016485
Synonyms: protein maturation by peptide bond cleavage; protein maturation by peptide bond hydrolysis
Parent terms: is a proteolysis; is a protein maturation
Child terms with annotated genes: activation of plasma proteins involved in acute inflammatory response (1); vacuolar protein processing (1); protein autoprocessing (15); protein splicing (1); zymogen activation (15); mitochondrial protein processing (5); Notch receptor processing, ligand-independent (1); CAAX-box protein processing (1); dibasic protein processing (1); signaling receptor ligand precursor processing (23)
